Organism: Homo sapiens
Source: ChEA3, GTEx co-expression library
Content: the 300 genes whose expression follows the factor's most closely across GTEx samples

Co-expressed genes (300):
DMRTC2, FKBP6, RNF17, MOV10L1, IHO1, DDX4, RBMXL2, MAJIN, MEIOB, DMRTB1, TERB1, TCAM1P, HORMAD2, C5orf47, ADAD2, WDR62, LINC01206, EXD1, STK31, KRABD1, SYCP3, CCDC172, ASZ1, SMC1B, YBX2,
HSF2BP, EID3, TEX14, SYNGR4, KCTD19, CCDC158, PHF7, GGA1, DNAJC5G, SPATA22, ZPBP2, SHCBP1L, TBL2, NUP210L, PPM1G, IFT122, CCDC87, MAEL, ZCWPW1, DNAAF8, C9orf43, STAG3, LEF1-AS1, SRRM2-AS1, COX6B2,
WDR87, RBM46, LINC00661, COX8C, SYCP1, SYCE3, KASH5, AURKC, TUBA3C, SLC25A31, LINC02901, LINC00837, PFN4, HORMAD1, SPDYA, SAYSD1, PCSK4, TTC21A, STKLD1, DSCR8, HSF5, KDM4D, LRWD1, CATSPERG, DAZL,
TSPYL6, GLB1L, DCAF4L2, C1orf167, LINC01838, AGBL5, HDGFL1, TESMIN, LINC01015, BOLL, ZPBP, LINC00567, MEIOC, TKTL2, LINC01606, RPL10L, ACRBP, DRC10, FAM186B, ACR, SPATA33, MARCHF11, REXO5, KRT18P55, C16orf95,
SPINK2, CCDC157, SPATA8, DPY19L2P2, DNAH8, ADAM2, MYADML, SLC9B1, PRR19, LRRC36, PRPS1L1, NUTM1, C1orf56, CCDC42, CHCT1, TUBB4B, MRGBP, SLC25A3P1, C1orf94, FAM225A, FAM228A, C16orf90, TEX30, PSMA8, ATP8B5P,
CATSPERE, GPR137, FBXO24, PABPC3, TMEM225B, EFCAB6, MEIOSIN, DRC5, ODF2, IZUMO4, TDRD5, RUVBL2, FNDC11, ZMYND10, C16orf96, MARCHF10, DNM1P46, RPL39L, USP29, FAR2P1, INCA1, CCER1, GTSF1, TDRD1, BTG4,
CFAP184, TULP2, CAPN11, SPATA31D1, DEUP1, LINC00930, SYCE1, SPACA1, SLCO6A1, TDRD12, MROH2B, CCDC116, POM121L2, KLHL10, AXDND1, SOX30, RNF32, CALR3, ABHD1, KDM5B, TMEM239, REC114, TCP10L3, SLC6A16, FBXW5,
PIWIL1, CCDC136, PRRC2A, LDHC, RNF113B, KIF24, TDRD10, TUBA3D, SEPTIN12, TERB2, TDRG1, LINC01019, DYDC1, RSPH6A, RAB11FIP5, PROCA1, ROPN1, ATP8B3, BOD1L2, CCT6B, TPD52L3, LCA5L, DUSP15, BRDT, ACRV1,
FOXN4, SPESP1, FBRS, IL13, ZFAND4, LINC00654, CATSPERD, CATSPERT, C20orf141, ALKBH7, FMR1NB, SPACA4, STPG3, FAM221B, GAPDHS, IQUB, PCYT2, LINC01191, NUP188, ADAM32, TOPAZ1, PPP3R2, MORC1, PAPOLB, ZNRF4,
LINC01815, DRICH1, ADAM30, DDI1, MEX3B, TEX38, OR2H1, SPATA31F1, CCHCR1, FAM225B, TEX101, GARIN5B, TSACC, ACTL7B, LRRIQ3, ADAM29, PDHA2, ADAD1, RIBC2, FAM217A, TMPRSS12, LINC00905, LINC02076, MYCBPAP, LRRC27,
GGN, UBL4B, TCP11, IRGC, PRKACG, TTLL13, CPA5, GPX4, SPACA3, LINC02475, ZC3H11D, DRC7, TCP10L, NAA11, LINC00879, LYZL4, TNP1, PIH1D2, PRM1, DYNLRB2, RGS22, SPMAP2, H1-7, COX7B2, CETN1,
TTLL10, OAZ3, LDHAL6B, ZNF473, SMKR1, VRK3, CCDC27, CLPB, POTEC, SSX3, CFAP97D1, DPEP3, TEKT3, CIMIP2A, CDIPTOSP, TSGA10, CCDC185, TBC1D21, ERICH6, DCAF4L1, SPEM1, TMEM210, GK2, LYZL2, PPP1R2B

Transcription factor: ZNF541 (zinc finger protein 541)
